GO term: 1,4-dihydroxy-2-naphthoyl-CoA thioesterase activity
Species: Pseudomonas aeruginosa PAO1
Database: Gene Ontology annotations
Description: Catalysis of the reaction 1,4-dihydroxy-2-naphthoyl-CoA + H2O = 1,4-dihydroxy-2-naphthoate + CoA + H+.
Identifier: GO:0061522
Parent terms: is a acyl-CoA hydrolase activity
Aspect: molecular function
Evidence codes: IBA biological aspect of ancestor

Genes annotated directly: enables, IBA (5):
PA0957, PA1593, PA1618, PA4093, PA4830
